# Menkes disease

Organism: Rattus norvegicus
Source: Alliance of Genome Resources disease annotations
Evidence codes: IEA electronic annotation

An inherited disorder of copper metabolism transmitted as an X-linked trait and characterized by the infantile onset of HYPOTHERMIA, feeding difficulties, hypotonia, SEIZURES, bony deformities, pili torti (twisted hair), and severely impaired intellectual development. Defective copper transport across plasma and endoplasmic reticulum membranes results in copper being unavailable for the synthesis of several copper containing enzymes, including PROTEIN-LYSINE 6-OXIDASE; CERULOPLASMIN; and SUPEROXIDE DISMUTASE. Pathologic changes include defects in arterial elastin, neuronal loss, and gliosis. (From Menkes, Textbook of Child Neurology, 5th ed, p125)

Associated genes (5):
- Atp7a (ATPase copper transporting alpha): implicated via orthology, IEA based on ATP7A (Hsa); IEA based on ATP7 (Dme), ATP7A (Hsa), Atp7a (Mmu), CCC2 (Sce), atp7a (Dre
- Atp7b (ATPase copper transporting beta): implicated via orthology, IEA based on ATP7 (Dme), CCC2 (Sce), cua-1 (Cel)
- Btrc (beta-transducin repeat containing E3 ubiquitin protein ligase): implicated via orthology, IEA based on slmb (Dme)
- Fbxw11 (F-box and WD repeat domain containing 11): implicated via orthology, IEA based on slmb (Dme)
- Lox (lysyl oxidase): implicated via orthology, IEA based on LOX (Hsa), Lox (Mmu)

Identifier: DOID:1838
Synonyms: congenital hypocupremia; congenital hypocupremias; copper transport disease; kinky hair disease; kinky hair diseases; kinky hair syndrome
Parent terms: is a syndrome; is a hair disease; is a metal metabolism disorder; is a Metabolic Brain Diseases, Inborn; is a X-Linked Intellectual Developmental Disorders
